Chediak-Higashi syndrome
Homo sapiens, Enrichr library Rare Diseases AutoRIF ARCHS4 Predictions

Set type: genes associated with a disease
Resource: https://amp.pharm.mssm.edu/geneshot/

Genes (200):
ABCD1, ACSL1, ADA2, ADAM8, ADCY7, ADGRE2, ADGRE5, ALOX5, AMPD3, ANXA11, AOAH, AP5B1, APOBR, ARAP1, ARHGAP27, ARHGAP30, ARHGAP4, ARHGAP45, ARHGEF2, ARPC1B, ARRB2, ASAH1, BCL3, C3AR1, C5AR1,
CCR1, CCR5, CD4, CD53, CD68, CEBPB, CHST11, CHST15, CLCN7, CREG1, CSF1R, CSF2RB, CSK, CTDSP1, CTSA, CTSD, CTSH, CTSS, CTSZ, CYBA, CYBB, CYTH1, CYTH4, DNM2, DOCK2,
EFHD2, EHBP1L1, EHD1, ELF4, ELL, EMILIN2, FCGRT, FERMT3, FGR, FMNL1, FURIN, GAA, GAK, GBP2, GMIP, GNAI2, GPSM3, GRK2, GRN, HCK, HCLS1, HK3, HLA-A, HLA-B, HLA-E,
IFI30, IFNGR2, IGF2R, IL10RA, IL17RA, IL4R, IL6R, IRF5, ISY1-RAB43, ITGAM, ITGAX, KCNQ1, KLF13, LAMP1, LAPTM5, LCP1, LGALS9, LILRB2, LILRB3, LILRB4, LITAF, LRP10, LRRC25, LSP1, LYN,
MAN2B1, MAP2K3, MAP3K11, MAP3K3, MAPKAPK2, MGAT1, MOB3C, MPEG1, MVP, MYO1F, MYO9B, NADK, NCF1, NCF1B, NCF2, NCF4, NCKAP1L, NFAM1, NFKB2, NINJ1, NLRC5, NOD2, NPL, NUCB1, OGFR,
OSCAR, PACSIN2, PARP10, PIK3AP1, PIK3R5, PILRA, PLCB2, PLEKHO2, PPM1M, PPP1R18, PRKCD, PSAP, PTAFR, PTPN6, PTPRJ, RAPGEF1, RASSF5, RELB, RHOG, RIN3, RNF19B, RPS6KA1, RXRA, SBNO2, SECTM1,
SH3BP1, SIGLEC1, SIGLEC9, SIPA1, SIRPA, SLC15A3, SLC43A2, SMAP2, SPI1, SQOR, STAT6, STK40, STX11, STXBP2, SUN2, SYK, TAP1, TBC1D2B, TBXAS1, TCIRG1, TEP1, TFEB, TGFB1, TGOLN2, THEMIS2,
TICAM1, TLN1, TLR2, TLR8, TMBIM1, TMEM127, TNFAIP2, TNFRSF14, TNFRSF1A, TNFRSF1B, TNIP1, TOM1, TPP1, TRAPPC14, TRIM25, TYK2, TYMP, TYROBP, UNC93B1, VASP, VSIR, WAS, WDR81, WIPF1, ZNF710
